Organism: Homo sapiens
Source: Human Phenotype Ontology gene annotations

Genes with this phenotype in their diseases (17):
- ADCY10 (adenylate cyclase 10): Idiopathic hypercalciuria (ORPHA:2197, frequent); hypercalciuria, absorptive, 2 (OMIM:143870)
- AGXT (alanine--glyoxylate aminotransferase): primary hyperoxaluria type 1 (OMIM:259900)
- ALG5 (ALG5 dolichyl-phosphate beta-glucosyltransferase): Autosomal dominant polycystic kidney disease (ORPHA:730, occasional)
- ALG9 (ALG9 alpha-1,2-mannosyltransferase): Autosomal dominant polycystic kidney disease (ORPHA:730, occasional)
- BICC1 (BicC family RNA binding protein 1): Autosomal dominant polycystic kidney disease (ORPHA:730, occasional)
- DNAJB11 (DnaJ heat shock protein family (Hsp40) member B11): Autosomal dominant polycystic kidney disease (ORPHA:730, occasional)
- GANAB (glucosidase II alpha subunit): Autosomal dominant polycystic kidney disease (ORPHA:730, occasional)
- GRHPR (glyoxylate and hydroxypyruvate reductase): primary hyperoxaluria type 2 (OMIM:260000, 3/5)
- HOGA1 (4-hydroxy-2-oxoglutarate aldolase 1): primary hyperoxaluria type 3 (OMIM:613616); Primary hyperoxaluria type 3 (ORPHA:93600, very frequent)
- IFT140 (intraflagellar transport 140): Autosomal dominant polycystic kidney disease (ORPHA:730, occasional)
- NEK8 (NIMA related kinase 8): Autosomal dominant polycystic kidney disease (ORPHA:730, occasional)
- OPLAH (5-oxoprolinase, ATP-hydrolysing): 5-oxoprolinase deficiency (OMIM:260005)
- PKD1 (polycystin 1, transient receptor potential channel interacting): Autosomal dominant polycystic kidney disease (ORPHA:730, occasional)
- PKD2 (polycystin 2, transient receptor potential cation channel): Autosomal dominant polycystic kidney disease (ORPHA:730, occasional)
- SLC26A1 (solute carrier family 26 member 1): nephrolithiasis susceptibility caused by SLC26A1 (OMIM:167030, 1/1)
- SLC36A2 (solute carrier family 36 member 2): hyperglycinuria (OMIM:138500)
- TBC1D7 (TBC1 domain family member 7): macrocephaly/megalencephaly syndrome, autosomal recessive (OMIM:248000, 2/2)

Phenotype: Calcium oxalate nephrolithiasis
The presence of calcium- and oxalate-containing calculi (stones) in the kidneys.
Identifier: HP:0008672
Synonyms: Ca oxalate kidney stone; Ca oxalate nephrolithiasis; Ca oxalate urolithiasis; Ca2+ oxalate kidney stone; Ca2+ oxalate nephrolithiasis; Ca2+ oxalate urolithiasis
Parent terms: is a Calcium nephrolithiasis
